mRNA 5'-UTR binding
Homo sapiens, Harmonizome dataset GO Molecular Function Annotations 2023

Interacting selectively and non-covalently with the 5' untranslated region of an mRNA molecule. (Gene Ontology, GO_0048027)

Link: http://amigo.geneontology.org/amigo/term/GO:0048027
Set type: molecular function
Association: gene-molecular function associations from curated gene annotations
Measurement: association by literature curation

Genes (25):
- MRPS11 (mitochondrial ribosomal protein S11)
- NUCLEOLIN (nucleolin multifunctional protein)
- IGF2BP3 (insulin like growth factor 2 mRNA binding protein 3)
- RSL1D1 (ribosomal L1 domain containing 1)
- UTP23 (UTP23 small subunit processome component)
- RPL26 (ribosomal protein L26)
- GNL3 (G protein nucleolar 3)
- DDX3X (DEAD-box helicase 3 X-linked)
- CCT5 (chaperonin containing TCP1 subunit 5)
- LARP6 (La ribonucleoprotein 6, translational regulator)
- LARP1 (La ribonucleoprotein 1, translational regulator)
- DHX36 (DEAH-box helicase 36)
- FMR1 (fragile X messenger ribonucleoprotein 1)
- RPL5 (ribosomal protein L5)
- RPS13 (ribosomal protein S13)
- IGF2BP1 (insulin like growth factor 2 mRNA binding protein 1)
- SHMT2 (serine hydroxymethyltransferase 2)
- MYH10 (myosin heavy chain 10)
- RPS7 (ribosomal protein S7)
- RPS14 (ribosomal protein S14)
- RPS3A (ribosomal protein S3A)
- RPL41 (ribosomal protein L41)
- SHMT1 (serine hydroxymethyltransferase 1)
- IGF2BP2 (insulin like growth factor 2 mRNA binding protein 2)
- SYNCRIP (synaptotagmin binding cytoplasmic RNA interacting protein)
